Prrx1 (paired related homeobox 1)
Mus musculus, TransmiR v3, ChIP-seq

Level 1: binding at a predicted promoter (2):
mmu-mir-101c, mmu-mir-6977
